GO term: chemokine binding
Species: Xenopus laevis
Database: Gene Ontology annotations
Description: Binding to a chemokine. Chemokines are a family of small chemotactic cytokines; their name is derived from their ability to induce directed chemotaxis in nearby responsive cells. All chemokines possess a number of conserved cysteine residues involved in intramolecular disulfide bond formation. Some chemokines are considered pro-inflammatory and can be induced during an immune response to recruit cells of the immune system to a site of infection, while others are considered homeostatic and are involved in controlling the migration of cells during normal processes of tissue maintenance or development. Chemokines are found in all vertebrates, some viruses and some bacteria.
Identifier: GO:0019956
Parent terms: is a cytokine binding
Aspect: molecular function
Evidence codes: IEA electronic annotation

Genes annotated directly (3):
- ackr3.L (atypical chemokine receptor 3 L homeolog): enables, IEA
- ackr3.S (atypical chemokine receptor 3 S homeolog): enables, IEA
- ackr4.L (atypical chemokine receptor 4 L homeolog): enables, IEA
